Relations of Homo sapiens SPHK2 in MSigDB transcription factor motif sets, through Pathway Commons

SPHK2 has its expression controlled by ATF2; E2F1; E4F1; SP1.